Gene set: negative regulation of cytoplasmic transport
Species: Homo sapiens
Database: Harmonizome dataset GO Biological Process Annotations 2015
Description: Any process that stops, prevents or reduces the frequency, rate or extent of cytoplasmic transport. (Gene Ontology, GO_1903650)
Link: http://amigo.geneontology.org/amigo/term/GO:1903650
Set type: biological process

Genes (83):
NFKBIA, FAM89B, CABP1, LYPLAL1, SP100, TXN, PDE2A, FKBP1B, NUP153, MAPK7, EPO, APC2, CYLD, SNAI2, WWTR1, ANGPT1, BARD1, CD36, UACA, PARP10, APOD, FBXW11, PPM1A, INSIG1, PKIG,
CCDC22, FZD1, SAR1A, PBLD, SOX4, MDFIC, MTOR, PSMD10, GSK3B, BMP7, MDFI, DACT3, PARK7, CSK, C1QTNF3, DYRK2, AXIN2, CDK5, SUFU, NFKBIL1, VPS35, FKBP1A, CHP1, LYPLA1, GOPC,
TPR, SNX3, RAB23, DAB2IP, LRRK2, TACC3, PKIA, THRA, IL10, RANGAP1, TBC1D10C, PPM1B, NLRP3, PKD2, FAF1, SNX12, PLN, NF1, BCL2, LITAF, EMD, MXI1, FCRL5, GAS6, PKD1,
TGFB1, G3BP2, SFRP5, NFKBIE, TONSL, PKDCC, NOS1, SRI
